Organism: Homo sapiens
Source: Blood transcription modules (Li and others, 2014)

Genes (10):
- CD96 (CD96 molecule)
- ICAM3 (intercellular adhesion molecule 3)
- ITGA4 (integrin subunit alpha 4)
- ITGAL (integrin subunit alpha L)
- ITGB2 (integrin subunit beta 2)
- ITGB7 (integrin subunit beta 7)
- JAML (junction adhesion molecule like)
- LILRB2 (leukocyte immunoglobulin like receptor B2)
- SELL (selectin L)
- VCAM1 (vascular cell adhesion molecule 1)

Module: integrins and cell adhesion (M84)
